Organism: Homo sapiens
Source: miEAA, GO Annotations mature

microRNAs (2):
- hsa-miR-15b-5p
- hsa-miR-892b

microRNA set: negative regulation of wound healing (GO:0061045)
